phenylacetate catabolic process
Candida albicans SC5314, Gene Ontology annotations

The chemical reactions and pathways resulting in the breakdown of phenylacetate.

Identifier: GO:0010124
Synonyms: phenylacetate breakdown; phenylacetate catabolism; phenylacetate degradation
Parent terms: is a xenobiotic catabolic process; is a benzene-containing compound metabolic process; is a monocarboxylic acid catabolic process
Aspect: biological process
Evidence codes: IBA biological aspect of ancestor

Genes annotated directly (3):
- FOX3 (Fox3p): involved in, IBA
- POT1 (acetyl-CoA C-acyltransferase): involved in, IBA
- POT1-2 (Pot1-2p): involved in, IBA
